# NONHSAG012168

Organism: Homo sapiens
Source: miEAA, NPInter precursor

microRNAs (2):
- hsa-mir-181c
- hsa-mir-181d
